Organism: Homo sapiens
Source: Gene Ontology annotations
Aspect: biological process
Evidence codes: IBA biological aspect of ancestor; IEA electronic annotation; IMP mutant phenotype; ISS sequence or structural similarity

Genes annotated directly (4):
- CD74 (CD74 molecule): involved in, IBA; IEA
- TNFSF4 (TNF superfamily member 4): involved in, ISS
- NOD2 (nucleotide binding oligomerization domain containing 2): involved in, IMP PMID:21172192
- NLRP3 (NLR family pyrin domain containing 3): involved in, ISS

Further genes annotated to more specific terms (10):
CD81, CD86, DENND1B, IL18, IL4, IL6, PRKCZ, RARA, RSAD2, XCL1

GO term: positive regulation of type 2 immune response
Any process that activates or increases the frequency, rate, or extent of a type 2 immune response.
Identifier: GO:0002830
Synonyms: up regulation of type 2 immune response; up-regulation of type 2 immune response; upregulation of type 2 immune response
Parent terms: is a regulation of type 2 immune response; is a positive regulation of immune response
Regulates: positively regulates type 2 immune response
Child terms with annotated genes: positive regulation of T-helper 2 cell differentiation (6); positive regulation of T-helper 2 cell cytokine production (8)
